basal protein localization (GO:0045175)
Drosophila melanogaster, FlyEnrichr library GO Biological Process GeneRIF Predicted zscore

Set type: genes predicted for the term from their co-expression with genes already linked to it

Genes (22):
- Chro (Chromator)
- CtBP (C-terminal Binding Protein)
- DCP2 (Decapping protein 2)
- disp (dispatched)
- enok (enoki mushroom)
- hang (hangover)
- Ino80 (INO80 complex subunit)
- jumu (jumeau)
- kug (kugelei)
- Mi-2 (Mi-2)
- N (Notch)
- Nup153 (Nucleoporin 153kD)
- pod1 (pod1 coronin)
- Polr2A (RNA polymerase II subunit A)
- psq (pipsqueak)
- pzg (putzig)
- Rok (Rho kinase)
- sdk (sidekick)
- Src42A (Src oncogene at 42A)
- Tollo (tollo)
- Wnt5 (Wnt oncogene analog 5)
- XNP (XNP)
